Gene set: meiosis I
Species: Homo sapiens
Database: Harmonizome dataset GO Biological Process Annotations 2023
Description: The first meiotic nuclear division in which homologous chromosomes are paired and segregated from each other, producing two haploid daughter nuclei. (Gene Ontology, GO_0007127)
Link: http://amigo.geneontology.org/amigo/term/GO_0007127
Set type: biological process
Association: gene-biological process associations from curated gene annotations
Measurement: association by literature curation

Genes (27):
- BCL2L11 (BCL2 like 11)
- BRDT (bromodomain testis associated)
- BRME1 (break repair meiotic recombinase recruitment factor 1)
- BTBD18 (BTB domain containing 18)
- CCNA1 (cyclin A1)
- DDX4 (DEAD-box helicase 4)
- DNMT3L (DNA methyltransferase 3 like)
- FOXJ2 (forkhead box J2)
- FOXJ3 (forkhead box J3)
- HSF2BP (heat shock transcription factor 2 binding protein)
- ING2 (inhibitor of growth family member 2)
- MEI1 (meiotic double-stranded break formation protein 1)
- MEIKIN (meiotic kinetochore factor)
- MEIOB (meiosis specific with OB-fold)
- MEIOC (meiosis specific with coiled-coil domain)
- MOV10L1 (Mov10 like RNA helicase 1)
- MYBL1 (MYB proto-oncogene like 1)
- PTTG1 (PTTG1 regulator of sister chromatid separation, securin)
- PTTG2 (pituitary tumor-transforming 2)
- PTTG3P (pituitary tumor-transforming 3, pseudogene)
- RPL10L (ribosomal protein L10 like)
- SLC25A31 (solute carrier family 25 member 31)
- SYCP3 (synaptonemal complex protein 3)
- TDRD9 (tudor domain containing 9)
- TRIM75 (tripartite motif containing 75)
- ZCWPW1 (zinc finger CW-type and PWWP domain containing 1)
- ZSCAN21 (zinc finger and SCAN domain containing 21)
